Distal arthrogryposis type 1 ORPHA:1146
Homo sapiens, Enrichr library Orphanet Augmented 2021

Set type: genes associated with a disease
Resource: http://www.orphadata.org/

Genes (105):
- RAPSN (receptor associated protein of the synapse)
- MYOG (myogenin)
- LRRC30 (leucine rich repeat containing 30)
- MYH8 (myosin heavy chain 8)
- KLHL40 (kelch like family member 40)
- ART1 (ADP-ribosyltransferase 1)
- MYH7B (myosin heavy chain 7B)
- TCAP (titin-cap)
- KY (kyphoscoliosis peptidase)
- RPL7P3 (ribosomal protein L7 pseudogene 3)
- MYBPC2 (myosin binding protein C2)
- PTGDS (prostaglandin D2 synthase)
- LCNL1 (lipocalin like 1)
- CAPN3 (calpain 3)
- AMY2B (amylase alpha 2B)
- CSRP3 (cysteine and glycine rich protein 3)
- PEBP4 (phosphatidylethanolamine binding protein 4)
- CASQ1 (calsequestrin 1)
- NEB (nebulin)
- MSTN (myostatin)
- MYH3 (myosin heavy chain 3)
- PODN (podocan)
- CAMK2A (calcium/calmodulin dependent protein kinase II alpha)
- XIRP2 (xin actin binding repeat containing 2)
- FXYD1 (FXYD domain containing ion transport regulator 1)
- CARNS1 (carnosine synthase 1)
- MYH1 (myosin heavy chain 1)
- KLHL30 (kelch like family member 30)
- UNC45B (unc-45 myosin chaperone B)
- FITM1 (fat storage inducing transmembrane protein 1)
- DUSP29 (dual specificity phosphatase 29)
- MYF5 (myogenic factor 5)
- DHRS7C (dehydrogenase/reductase 7C)
- XIRP1 (xin actin binding repeat containing 1)
- PRKAG3 (protein kinase AMP-activated non-catalytic subunit gamma 3)
- CAV3 (caveolin 3)
- MYH7 (myosin heavy chain 7)
- HSPB3 (heat shock protein family B (small) member 3)
- LMOD2 (leiomodin 2)
- SRL (sarcalumenin)
- ATP1A2 (ATPase Na+/K+ transporting subunit alpha 2)
- STYXL2 (serine/threonine/tyrosine interacting like 2)
- MYBPC1 (myosin binding protein C1)
- LMOD3 (leiomodin 3)
- KBTBD13 (kelch repeat and BTB domain containing 13)
- RYR1 (ryanodine receptor 1)
- PLAC9 (placenta associated 9)
- HSPB2 (heat shock protein family B (small) member 2)
- MYO18A (myosin XVIIIA)
- MSS51 (MSS51 mitochondrial translational activator)
- TNXB (tenascin XB)
- CASQ2 (calsequestrin 2)
- PLIN4 (perilipin 4)
- CKM (creatine kinase, M-type)
- SMPX (small muscle protein X-linked)
- VGLL2 (vestigial like family member 2)
- MYOD1 (myogenic differentiation 1)
- KLHL41 (kelch like family member 41)
- MYBPH (myosin binding protein H)
- MYL11 (myosin light chain 11)
- MYOM1 (myomesin 1)
- C10orf71 (chromosome 10 open reading frame 71)
- TTN (titin)
- ASB10 (ankyrin repeat and SOCS box containing 10)
- COX7A1 (cytochrome c oxidase subunit 7A1)
- MYH2 (myosin heavy chain 2)
- MYOZ2 (myozenin 2)
- CACNA1S (calcium voltage-gated channel subunit alpha1 S)
- STAC3 (SH3 and cysteine rich domain 3)
- PPP1R3A (protein phosphatase 1 regulatory subunit 3A)
- ACTA1 (actin alpha 1, skeletal muscle)
- NALCN (sodium leak channel, non-selective)
- SRPK3 (SRSF protein kinase 3)
- CACNG1 (calcium voltage-gated channel auxiliary subunit gamma 1)
- TNNI2 (troponin I2, fast skeletal type)
- DES (desmin)
- PGAM2 (phosphoglycerate mutase 2)
- YIPF7 (Yip1 domain family member 7)
- MYOC (myocilin)
- SGCA (sarcoglycan alpha)
- COL5A3 (collagen type V alpha 3 chain)
- ASB5 (ankyrin repeat and SOCS box containing 5)
- COX6A2 (cytochrome c oxidase subunit 6A2)
- CA3 (carbonic anhydrase 3)
- HHATL (hedgehog acyltransferase like)
- KLHL38 (kelch like family member 38)
- LDB3 (LIM domain binding 3)
- SYNPO2 (synaptopodin 2)
- NRAP (nebulin related anchoring protein)
- TPM2 (tropomyosin 2)
- PPP1R12B (protein phosphatase 1 regulatory subunit 12B)
- MYL2 (myosin light chain 2)
- CORO6 (coronin 6)
- TNNT3 (troponin T3, fast skeletal type)
- MYL3 (myosin light chain 3)
- MUSTN1 (musculoskeletal, embryonic nuclear protein 1)
- SLN (sarcolipin)
- HSPB7 (heat shock protein family B (small) member 7)
- TNNC2 (troponin C2, fast skeletal type)
- CILP (cartilage intermediate layer protein)
- MYL1 (myosin light chain 1)
- SMYD1 (SET and MYND domain containing 1)
- CALCOCO1 (calcium binding and coiled-coil domain 1)
- PYGM (glycogen phosphorylase, muscle associated)
- MYF6 (myogenic factor 6)
